Organism: Drosophila melanogaster
Source: FlyEnrichr library GO Biological Process GeneRIF
Set type: genes linked to the term through PubMed papers that mention both

Genes (23):
- Myc (Myc)
- nmo (nemo)
- oc (ocelliless)
- ap (apterous)
- toy (twin of eyeless)
- glec (gliolectin)
- yki (yorkie)
- wg (wingless)
- spen (split ends)
- kay (kayak)
- Ubx (Ultrabithorax)
- ftz-f1 (ftz transcription factor 1)
- N (Notch)
- Him (Holes in muscle)
- bsk (basket)
- B-H2 (BarH2)
- mol (moladietz)
- B-H1 (BarH1)
- p115 (p115)
- Ets21C (Ets at 21C)
- ash2 (absent, small, or homeotic discs 2)
- Cdk1 (Cyclin-dependent kinase 1)
- salm (spalt major)

Gene list: positive regulation of imaginal disc growth (GO:0045572)
